Organism: Homo sapiens
Source: Rat Genome Database disease ontology annotations
Evidence codes: EXP inferred from experiment; IAGP association of genotype and phenotype

Genes annotated directly (2):
- RRM2B (ribonucleotide reductase regulatory TP53 inducible subunit M2B): EXP from CTD PMID:19667227; IAGP from ClinVar; IAGP from ClinVar PMID:19125351
- TYMP (thymidine phosphorylase): EXP from CTD PMID:16972839

Disease: mitochondrial DNA depletion syndrome 8b
A mitochondrial DNA depletion syndrome that is characterized by ophthalmoplegia, ptosis, gastrointestinal dysmotility, cachexia, peripheral neuropathy, and brain MRI changes, known as the MNGIE phenotype, and has material basis in autosomal recessive homozygous or compound heterozygous mutation in the ribonucleotide reductase M2 B gene on chromosome 8q22.
Identifier: DOID:0070331
Synonyms: familial visceral myopathy, external ophthalmoplegia; familial visceral myopathy, with external ophthalmoplegia; intestinal pseudoobstruction with external ophthalmoplegia; oculogastrointestinal muscular dystrophy
Parent terms: is a autosomal recessive disease; is a oculopharyngeal muscular dystrophy; is a Mitochondrial DNA Depletion Syndrome, MNGIE Type; is a Familial Visceral Myopathy
